Lumbar hypolordosis
Homo sapiens, Human Phenotype Ontology gene annotations

Flattening of a curve in the spine in the lumbar (lower back) region.

Identifier: HP:0034770
Synonyms: Reduced lumbar lordosis
Parent terms: is a Abnormal curvature of the vertebral column

Genes with this phenotype in their diseases (2):
- COL11A1 (collagen type XI alpha 1 chain): Stickler syndrome type 2 (OMIM:604841, 1/1)
- DMRT2 (doublesex and mab-3 related transcription factor 2): spondylocostal dysostosis 7 (OMIM:621523, 1/1)
